# PLATELET COUNT

Organism: Homo sapiens
Source: Enrichr library GWAS Catalog 2025
Set type: genes mapped to variants associated with a trait
Resource: https://www.ebi.ac.uk/gwas

Genes (610):
CASS4, STN1, PLEKHO2, ICA1L, SKIC2, S1PR3, GNAT3, TMCC2, APOA5, LHFPL2, BAZ2A, COL4A1, SERPINA1, ZNF787, CAVIN2, IP6K3, CARMIL1, STARD13, TMEM170A, SPINT2, MAX, MARCHF7, LRRK2, TMPRSS6, DGKD,
IRAG1, F2R, FNTB, RTN4, FBXL20, NINJ2, PARP1, PRELID3B, RRBP1, DNAH2, INHBE, DNM1L, ZCCHC24, RSRP1, GP1BB, GRK5, PHETA1, FAM168A, DUSP14, SGF29, SBSN, ANKDD1A, PTEN, P3H2, JAK1,
COPZ1, PDLIM2, SMG6, CFL1, RNF150, ARHGEF12, TSEN54, FADS2, EWSR1, CCDC18, ZSWIM6, ELMO1, ITPK1, CBL, ITGAD, SLC4A7, IRS2, SRP9, MYO9B, RAB37, ARNT, CACNA1C, ZC3HAV1, THOP1, REST,
BAK1, PPT1, CNPPD1, DENND2D, ZC3HC1, KIAA1614, TCHP, FAM107B, BUD13, SYN2, CAMTA1, GSTA1, ITGA9, NREP, CALR, SIPA1, NFYC, FADS1, TUBB1, MYLK2, ZNF710, PLCG2, CFAP251, MPHOSPH9, CLN3,
GP6, EGF, USP30, PXN, BCAS3, ZFPM2, ENTPD1, FLI1, PPARG, DNAJC4, UQCRC1, ZFP36L2, ABCB9, NAA25, POR, CCDC71L, ADO, CYP26A1, MTPN, TMEM131L, OR2W3, MXD1, MYOF, TNPO1, RHOF,
KIF1B, PAQR8, SH3KBP1, DOCK8, CSRNP1, CYRIB, KMT5A, ARID1A, CERT1, ITGA2B, KIF9, EXOC3L2, ABO, TPM3, ZMAT3, ELF1, SAV1, MOG, ZNF487, ENDOD1, BTBD2, PDE10A, ANKRD28, PPP1R14B, RSPH6A,
MEF2C, ZNF584, PTPN11, GSE1, JAK2, EBF1, SYK, WBP2, RHD, THAP4, DIP2B, ZBTB16, SIRPA, TNNI3, CD9, RBPMS2, USP7, CBX5, CHD9, TLE4, SATB1, UBXN11, DNM3, KBTBD12, EMID1,
PIEZO1, NRIP1, LEPR, EEPD1, TNFSF13B, SCAMP1, RASSF3, BID, ARFRP1, HFE, MAD1L1, BRD3, TPM2, MICB, TENT5C, DENND2B, PTGES3, PPCDC, SLC15A2, MEIS1, ERG, KYNU, FHIP1A, SLFN12L, PDYN,
SEMA4A, CPS1, FAM171A2, SYCE2, ZNF280D, TECPR2, TRIB2, NCK1, SLC22A4, PJA1, APOC3, DPYD, NFASC, NXN, DSE, SAPCD2, LYN, SCNN1D, ZFPM1, SLC27A2, SCGB1C1, MECOM, GINS1, MAP1A, PPP1R13L,
HIC1, TMEM116, ADGRV1, C2CD5, MYH9, PLXNA1, YLPM1, LRCH1, PPP1R12A, ESYT2, MFSD6, MRPL42, APOLD1, PRRG4, ABCC4, AK3, RUNX1, NUP210L, EIF2B5, WASL, AKAP10, RAD51B, FANCG, ABL1, GNA12,
CELF1, TUBA1C, TFR2, TMC4, ETV7, CCDC51, PACSIN2, RBMS2, PDIA5, NFIC, MXI1, KALRN, POLA1, CCDC170, HEATR4, GALNT2, HGFAC, IKZF1, APOB, PAK2, TTLL12, TRAFD1, TNFRSF13B, ATP4A, GATAD2A,
NRF1, RCOR1, PDE5A, KIAA0232, KDM7A, FMN2, HDAC9, MXD3, HSD17B6, TMEM120B, THADA, RASIP1, ZBTB20, MOV10, CAPZA1, TRPS1, RNPEPL1, HNRNPK, INTS4, MYB, STARD8, REEP3, SLC7A5, SNX32, IGF2BP2,
TPM4, ASAP1, SLC35D2, GRIFIN, RPH3A, DMRTA1, RAI14, TSC22D4, RNF145, PRODH, KIF26A, IFITM2, TRIM5, BCL2L1, MEIOC, PTGR3, PIK3C2A, ADK, USP46, PDGFRA, ETV1, BAZ1B, AP1M2, STK4, KLHL27,
NLRP6, WWP2, TBC1D22B, NDFIP1, ACAD10, SV2C, DDHD1, ABHD6, GSTA5, ABCC5, ACTN1, ARHGEF11, ZGPAT, MPL, NOA1, DOCK10, DCAF5, FOXO1, PRTFDC1, ZC3H18, DACH1, RHCE, RSU1, NIBAN2, MEF2D,
PICALM, RNF212B, RIC8A, PSTPIP2, LY75, FAM184B, SLCO1B1, ZZZ3, TIE1, FDFT1, AP2B1, GRTP1, STRN3, CABLES1, AAMDC, TBCA, SH2B3, WNT11, MAST4, PRKCE, SLC43A3, TIMD4, POLR2H, ATAD2B, LDLRAP1,
ENO1, TESK2, AIF1, PPARD, FABP6, CAPN12, VEGFA, HSD17B13, SHANK3, PEAR1, BBX, IRF1, CD36, KCTD20, CCDC97, INSL6, BRF1, ACVRL1, TAOK1, CDH3, APOBR, ETS1, SSH1, FXYD5, HBS1L,
UBE2Z, BIN2, IQGAP2, ACSL5, BCL2, SUGP1, TMC6, EHD4, ARVCF, GCKR, CYP3A5, TADA2B, THPO, PLA2R1, PITPNM2, TET2, CD300LF, ANKRD26, TGFB1, HLA-DOA, APOE, BRAP, GLOD5, FEN1, CHRM3,
TRDMT1, C2CD2, CHRNE, DNAJA4, HOXA9, GP5, LMCD1, LY75-CD302, NAV3, MSANTD1, ATXN2, HDAC7, TRIM58, IGF1R, DLK1, HTT, FCER1G, DQX1, VLDLR, MN1, AKAP13, WWOX, PLOD1, CD226, GSTM1,
TINF2, NPAT, SLFN14, MNMIP1, EHD3, TBPL2, SLC24A3, CHRD, SKI, PLEC, EGFR, NSMCE2, HMGXB4, VSTM4, STON2, CDKN2A, ATP13A1, TFAP4, RAB11FIP3, MITF, APOH, PNPLA3, EIF2AK2, FRYL, CTSZ,
GCSAML, CSF1, SIK3, COL4A2, SLC12A7, FBXO47, EDNRA, BLTP3A, PLG, TPM1, ARHGEF3, RCL1, BRD4, ACRV1, MSI2, ZNF444, IL6R, SH2D6, KCNQ1, ARPC2, BANP, GAPDHS, H2AZ2, TYK2, NFE2,
BAD, SEPTIN5, RPA2, MFN2, PIK3CG, RALB, MLXIPL, CNOT1, PSMD13, ALG12, BET1L, TBC1D5, DIPK1A, PDGFC, LCP1, BICD2, SLC44A2, RGS12, CIMAP1A, HDGFL2, SERPING1, PLEKHA6, GYPA, PKN3, STMP1,
CD151, BMP6, VWF, YJEFN3, DEPTOR, VAV1, TERT, RAB8A, GYPB, RMI2, CD33, ST3GAL4, PRDM16, HPN, ATRX, NHSL2, GC, SLC25A11, TNFRSF1A, SMAP2, TRIM40, CYB5D1, SUFU, FGD6, LGALS8,
KLHL23, CAPZB, SEC14L5, SPATA18, FAR2, PDCD10, RBPMS, TNPO3, PTPRH, PRPF3, HEMGN, ADCY9, JMJD1C, NHP2, COX19, GLIS3, GFI1B, SH3BP4, PLCB1, ARHGAP25, GP9, NLRP3, TRABD, SH2D2A, GMCL2,
ATP1B2, MICALL1, GSTA3, PDCD5, NF1, CCBE1, ADCY5, RNF26, XPO5, RND3, DOT1L, GABBR1, GP1BA, CAPZA2, NDUFA13, DDO, STXBP6, MARK4, CHURC1-FNTB, FLACC1, ACTRT3, TBC1D10A, KIT, UBE2K, PLS3,
LGR6, RNF167, SVEP1, HAUS6, PURB, HLA-B, SIRT3, BCOR, EXOC3L4, P2RX1
